# Nkx2-2 (NK2 homeobox 2)

Organism: Mus musculus
Source: ChIP-Atlas target genes
Method: ChIP-seq peaks within 5 kb of the transcription start site, averaged over public experiments; at most 1,000 genes are listed

Genes ranked by mean peak score (997):
Tcstv3, Rps21, Coro2b, Map3k3, Gas1, BC052040, Pax6, Gatad2a, Spata2, Rnf114, Mob2, Mid2, Dhrs2, Pcid2, Cul4a, Xab2, Pet100, Pcp2, Brox, Aida, Rfx1, Adss1, Nbeal2, Ccdc12, Arhgef37,
Josd1, Gtpbp1, Kpna1, Sgo2a, Slc39a9, Erh, Lipg, Slc35g2, Bcl9, Cldn34d, Adtrp, Tbc1d14, Il31ra, Hspa12a, Eif1ad, Banf1, Usp5, Cdca3, Ubash3b, Katnb1, Nkx2-2, Ate1, Ppfibp2, Abhd6, Tti2,
Duxbl1, Psmd1, Lonp2, Phf12, Or6c213, Pcm1, Btrc, Efhd2, Fam174a, Fbxl20, Yipf4, Mical2, Slc39a3, Tubb4b, Gpn1, Plekha7, Isoc2b, Zfp142, Bcs1l, Mideas, Lmcd1, Ube2f, Cep85, Map2k6, Hyal2,
Timm10b, Arfip2, Ipo11, Sdhaf1, Ptger2, Poc1a, Dcp2, Plpbp, Mex3c, Dynlt2a2, Dynlt2a3, Cpa4, Cipc, Fam89a, Rplp0, Tmem108, Spata31f3, Tcte3, Tmed2, Cyth3, Ermardl2, Nedd8, Gmpr2, Slc14a2, Meig1,
Dclre1c, Dock7, Ubap2, Ermardl1, Sspn, Mdm4, Apba1, Wwox, Rgl2, Tmem268, Stt3a, Dhx36, Zmym4, Kdm8, Tmcc3, Trip12, Fbxo36, Plec, Erdr1x, Arhgef12, Zscan26, Poc5, Sptlc2, Bahcc1, Hnrnpul1,
Psmb5, Mtmr10, Ermard, St6galnac5, Tasp1, Cep128, Mtmr6, Tbl2, Ppp1r15a, Plekha4, Cyp2j9, Khsrp, Zbtb40, Kmt2a, Zswim8, Chchd1, Zfp957, Mrps16, Dnajc9, Sorl1, Emsy, Hhip, Top2a, H4c14, Tgif2,
Kdr, Tacc2, Timm10, Smtnl1, Trmt10b, Spsb3, Nubp2, Ccn1, Zfp869, Rps29, Mrpl37, Cyb5rl, Tst, Ptpn21, Rtl5, Scaf1, Rras, Tomm40l, Apoa2, Gpd1, Plcb4, Med23, Erbb3, Shcbp1, Zfp41,
Mrpl54, Hjurp, Xtbd1, Apba3, A730008H23Rik, Nudt2, Kif24, Gse1, Kif22, Adgrl2, Mvk, Mmab, Glcci1, Adra1b, Zfp120, Tut1, Atf7, Gfus, Crygf, Sdccag8, Rnaseh2a, Prdx2, Cep170, Rnf13, Icmt,
Hes3, Crhr2, Gm3264, Ppme1, C2cd3, Zfp503, Nkx2-9, Cox18, Prdm4, Dthd1, Zfp770, Atp6v0d1, Agrp, Ska2, Prr11, Nr1d1, Emc2, Tecrl, Mpst, Atxn7l1, Rbm25, Gm3383, Arhgap32, Samsn1, Plat,
Esyt2, Zfp106, Snap23, Setd1a, Naa35, Aadacl2fm1, Abcf1, Gm3696, Clip1, Cox6c, Zfp719, Idi1, Kctd5, Fam149b, Ecd, Mydgf, Uchl4, Ly6g5b, Gpank1, Dcp1a, D17H6S53E, Csnk2b, Mettl18, BC055324, Gm2237,
Smpd3, Tmtc3, Cep290, Stoml2, Hnrnpa0, Tent5c, Lrch4, Fbxo24, Celf3, Shroom2, Ramp1, Prmt2, Atp6ap1, Pars2, Hsd11b1, Nemf, Gjc3, Snip1, Hyls1, Dnali1, Prdm13, Ddx49, Cope, Palb2, Dctn5,
Mtmr2, Pank3, Slc27a1, Gm2007, Mrpl34, Dda1, Abhd8, Pde4b, Hmgxb3, Arhgap17, Pxmp4, Prcc, Cep152, 3110040M04Rik, Psmf1, Gm4724, Gm2026, Gm14434, Gm14430, Gm14308, Bod1l, Tab1, Sox6, Tmem125, Zfp526,
Dedd2, Tjp3, Pip5k1c, Atg101, Kctd14, Tubb2a, Mc4r, Mphosph9, Bcorl1, Mtrfr, Plekhb1, Pank1, Slc30a3, Dnajc5g, Ppox, Usp37, Vps28, Abl1, Ndufa12, Chn2, Gm3667, Ttr, Tial1, Fam227b, Dtwd1,
Uchl5, Ro60, Polq, Pdlim5, Urm1, Mknk2, Sppl2b, Nudt13, Lsm7, Selenok, Gm3752, Esr1, Asmt, Insig1, Frmd8, Ssbp2, Zfp207, Tcf3, Acoxl, Timm8b, Sdhd, Rgs20, Mtf2, Sema3a, Prrg2,
Nosip, Gxylt2, Chn1, Fh1, Vps37b, Samm50, Gpr142, Btbd17, Rap2b, Atp5mc2, Ugdh, Irf6, Brip1, Yrdc, 1110065P20Rik, Zfp433, Slc25a19, Gm3636, Gm32687, Vps29, Rad9b, Ctps1, Tox4, Rab2b, Plcd4,
Pigc, 4930558K02Rik, Timmdc1, Card10, Actn2, Rbbp5, Gdf1, Elac2, Cers1, Yif1b, Meak7, Ap2m1, Ctu1, Myo10, Fyn, Ifna13, Adam12, Ndufb4, Snrpd3, Gucd1, Zscan20, Rnf220, Ncdn, AU040320, Cdca8,
Ccin, Akr1a1, Airim, Zfp873, Tbcel, Uspl1, Timm21, Fbxo15, Cenpu, Sytl3, Zfp51, Castor2, P4hb, Zfp458, Pex16, Large2, Scpppq1, Rap1gap, Rps26, Bltp2, Tecpr2, Gm3488, Cinp, Acap1, Vamp4,
Nup54, Gper1, Cnot8, Rpl27, Palld, Cacng2, Slc35h1, Gatd3a, Pcdh17, Rbm48, Pex1, Fam181a, Tekt2, Tcte2, Sec22b, Afdn, Adprs, Zfp24, Timm22, Pemt, Dusp18, 4921536K21Rik, Tectb, Serinc1, Chm,
Mettl25, Kifbp, Fbxo46, Ccdc59, Meiosin, Celf4, Stpg1, Nipal3, Fut10, Dnajc18, Dipk1c, Cmas, Chmp4b, Ammecr1l, Rps27l, Ptbp1, Oat, Gm10406, Dsp, Lactb, Gbe1, Rpl13, Pgd, Mrnip, Invs,
Ints9, Hmbox1, Erp44, Abhd18, Znhit3, Pde9a, Actr10, Uqcc5, Nt5dc2, Ipcef1, Exoc4, Ccdc202, Oasl1, Nim1k, Mrpl2, Klc4, Cul7, Fdxacb1, Cfap68, Gbx2, Sarnp, Ormdl2, Arl6ip1, Cfap46, Megf8,
Utp11, Znhit1, Plod3, Spag9, Zfp871, Tmem91, B9d2, Pprc1, Ints4, Smim5, Rcan1, Fgd4, Sdhb, Gng14, Dhps, Pnrc1, Moxd1, Elovl6, 2010315B03Rik, Zhx1, Pcna, Myt1, Spats2l, Ncam1, Proser1,
Nhlrc3, Cox7c, Tmco6, Cops4, Aacs, Snx29, Sirt2, Nfkbib, Jazf1, Foxp4, Ehd3, Uba52, Slc4a2, Cdk5, Flywch1, Zfp968, Zfp967, Zfp966, Sf3b5, Sf3b1, Rab5c, Tmco1, Il6ra, Gm5796, Gcgr,
Fbxo48, Snd1, Pak3, Cd80, Atp5mc3, Pigg, Penk, Angptl4, Tmem41b, Hps5, Gtf2h1, C1qtnf1, Tmem115, Hhat, Edrf1, Dnajc11, Cep41, Tacc1, Mios, H2az1, Dnajb14, Slc10a6, Negr1, Galnt6, Adgrg1,
Nudt15, Gtf2b, Gpr17, Fosl2, Eprs1, Ccz1, Zfp488, Marveld1, Elmo2, Ccny, Rbm5, Pigu, M6pr, Lsm4, Cyp2d22, Tmod2, Ppard, Ldhal6b, Kcnj16, Apbb1ip, Cimip6, Gm13285, Virma, Klf13, Mapre3,
Trim2, Tchp, Josd2, Dffb, Cep104, Slc18b1, Rpgrip1l, Pisd, Fto, Ddost, Riok1, Cage1, Rapgef2, Ttyh1, Il21, Rad54l, Ppp2r1a, Mcfd2, Tcp1, Rangap1, Mrpl18, Mbd6, Fchsd2, Ddit3, Cttnbp2,
Clrn1, Trib2, Nxt1, Snx11, Cldn20, Gsx2, Maz, Arhgef28, Rax, Cdip1, Thrap3, Nf2, Tmem184c, Acsl1, Taco1, Spon1, Ahnak2, A930018P22Rik, Eepd1, Osbp, Ccar2, Tmem33, Srek1ip1, Cat, Ten1,
Kif1b, Ankrd6, Acox1, Slc25a44, Ccp110, Zkscan8, Ssbp3, Neil1, Dusp1, P2ry12, Ift57, Gm45871, Cyp2d40, Atp2b2, Uvrag, Gm2956, Aftph, Ssbp1, Traf7, Gins2, Cyth1, Ciao2b, Mapk3, Hykk, Gm10033,
Chchd2, Nfkbiz, Csrp1, Sppl3, Rmnd1, Nrp1, Asnsd1, Asdurf, Dcph1, Nwd1, Ndufa2, Klhl18, Kif9, Ik, Vpreb1a, Top3b, Ndufa9, Akap3, Txnip, Rad54l2, Pnp, Pet117, Mmp19, Kat14, Calm1,
Tkfc, Ptn, Ghrh, Ddb1, Fuca1, Prmt5, Angptl1, Kmt2d, Zer1, Szrd1, 9430015G10Rik, Yars1, S100pbp, Hyou1, Atg2a, Rpl5, Ppp6c, Ndufa10, Txndc17, Os9, Oard1, Nfya, Etfdh, 4933427D14Rik, 4930579G24Rik,
Gm13277, Dglucy, Asah1, Tcf12, Shc1, Scfd2, Hexim2, Fip1l1, Cks1b, Gm3500, Rufy3, Lin7c, Clip3, Katnal2, Rae1, Omg, Zfp687, Krr1, Rbm20, Marchf7, Slc5a5, Rpl18a, Arhgef1, 1700071K01Rik, Yae1d1,
Gm13276, Mmachc, Ccdc163, Tmem176b, Tmem176a, Tmc5, Yif1a, Tmem151a, Poglut2, Gm14288, Cfdp1, Bivm, Ruvbl2, Gys1, Zfp1009, Engase, Cox7a2, Ostm1, Gm14295, Ccdc90b, Tle1, Pyroxd1, Med4, Nxph3, Borcs6,
Ss18l2, Ltbp1, Spata19, Sh3glb1, Gm7356, Txnl4b, Pikfyve, Idh1, Dhx38, Zfp119a, Hif1an, Zcchc17, Snrnp40, Rhot2, Fxr2, Col20a1, Sh3gl1, Gtf3c6, D6Ertd527e, Chaf1a, Ubb, St3gal3, Metap1d, Ints13, Gm867,
Fgfr1op2, Cdk5rap3, Zfp608, Sbno2, Lsm5, Tle3, Secisbp2l, Rabepk, Prelp, Mfap3, Fam114a2, Aox1, Mrps33, Gramd1b, Gpr37, Ndufb1, Cpsf2, Zc3h6, Snrpb2, Psmb7, Nrde2, Elavl2, Trmt2a, Ranbp1, Psmd11,
Timm13, Pias4, Dnpep, Polr1has, Polr1h, Zfp955b, Tecta, Mccc2, Fcgr3, Epha4, Dennd6b, Crebl2, S1pr4, Rpl9, Ncln, Mvd, Mfsd8, Lias, Erf, Zfp970, Taok1, Rasip1, Nr2c2ap, Izumo1, Gatb,
Zfp53, Vps13d, Ino80d, Dyrk1a, Gm14305, Atosa, Cnot6, Wdr95, Rdm1, Nr4a3, Matcap2, Lrrtm2, Galk2, Cops2, Fbh1, Ccdc174, Ankrd16, Zfp973, Zfp965, Tbc1d10b, Mylpf, Sgk1, Lrpprc, Tpst2, Mthfr,
Gm973, Clcn6, Ube2n, Smim11, Slc25a18, Gm38396, Cpn1, Cep295nl, Th, Rpl22, Cfap418, Setdb2, Gm45935, Cab39l, Chordc1, Stk25, Oacyl, Ccnt2, Gtse1, Rtf2, Phb1, Neurog1, Diaph1, Tspan33, Api5,
Ppfibp1, Elobl, Col2a1, Gemin4, Dbil5, Calr, Ube2z, Phox2b, Nat10, Leprot, Plxdc1, Minar2, Bcas1, Orc4, Mbd5, Eif2b2, Ddx18, 2610042L04Rik, Ralgapb, Pacs2, Nsfl1c, Mms22l, Gtf2h4, Gm6569, Aspdh,
Wasf1, Ift56, Synpo, Cdc40, Arhgap12, Taok3, Suds3, Tex26, Sowahb, Ptpdc1, Ercc2, Brd3os, Kcnc3, Plcxd2, Kyat3, Ctsd, Asf1b, Lrrtm1, Chac2, Tmem129, Tacc3, Kpna3, Gm14326, Dnai2, Thoc1,
Reck, Hacl2, Ccl21a, Siral2, Dync1i2, Zfp398, Tedc1, Riok2, Gm13290, Gm13289, Gm13287, Gm13279, Gm13278, Gm13275, Gm13272, Crip1, Crebrf, Arap1, Lrrc51, Gm5165, Asxl1, Rbm17, Klhdc8b, Ccdc71, Rpain,
Zfp446, Rap2a, Gm2004, Mro, Ints1, F3, Bcar1, 2510002D24Rik, Ubald2, Sez6l, Tmem242, Tmed1, Tm4sf1, Prpf40a, Knop1, Iqck, Gm10778, Cbr4, Arl6ip6, Actb, Use1, St3gal2
